Organism: Homo sapiens
Source: Harmonizome dataset GO Biological Process Annotations
Set type: biological process
Association: gene-biological process associations from curated gene annotations
Measurement: association by literature curation

Genes (19):
AK7 BBS2 CFAP46 CFAP74 IFT88 JHY NEURL1 OFD1 PLA2G3 RP1 RSPH1 RSPH4A RSPH9 SPEF2 TPGS1 TTLL1 TTLL3 TTLL5 UBE2B

Gene list: axoneme assembly
The assembly and organization of an axoneme, the bundle of microtubules and associated proteins that forms the core of cilia (also called flagella) in eukaryotic cells and is responsible for their movements. (Gene Ontology, GO_0035082)
Link: http://amigo.geneontology.org/amigo/term/GO:0035082
